Organism: Homo sapiens
Source: Enrichr library Rare Diseases AutoRIF ARCHS4 Predictions
Set type: genes associated with a disease
Resource: https://amp.pharm.mssm.edu/geneshot/

Genes (200):
SSTR2, MARCHF6, TLX2, CENPV, SLIT2, TULP4, CAND1, SYTL4, INS-IGF2, PIK3R3, SKP2, NONO, RD3, ERO1A, TSPYL1, TMPRSS15, EML5, IGF2BP1, PPM1E, DET1, LYSMD1, CCNJ, ATP6V1E2, OPRD1, NCAPH2,
PCBP4, SLC6A2, ANTXR1, CEP170, CACNA1B, PODXL2, TMEM33, DPYSL2, SETBP1, MLLT11, BRIP1, EYS, KLHL23, CACNA2D1, LRATD1, CRACD, SLC12A8, BTF3L4, GABRA5, RAN, ABHD17AP1, TMEM237, LCOR, MEX3A, LDHB,
FUBP1, SLC29A4, ZNF124, CHD7, CLVS2, KIF26A, MYCN, PUS7, MAP1B, NEUROD1, CHRNA3, SENP5, ASIC4, SMC6, XKR7, ENAH, NREP, INSM2, NBAS, GFRA2, ZNF644, RP3-403A15.5, CELF3, SLC4A8, ZNF286A,
DPYSL4, PGAP1, NRL, HLTF, CCKAR, ILF2, TP53BP1, BCL7B, MAB21L1, GALNT14, CEP44, GEN1, ZNF462, RP11-39E3.4, SLC10A4, SLC6A15, SLU7, EGFLAM, SLC41A3, DDX1, NBEA, HNRNPA1, SOX4, PANK3, SPATA7,
IMPG2, MTHFD1L, RXRG, CRMP1, HAUS6, CBX5, G6PC2, SHD, KIF21A, MAFA, ZNF286B, RTCB, MACROH2A2, PFN2, PHOX2B, CPSF6, PRPH, MTO1, TMPO, TUBB, KCNV2, TMEM169, ZNF704, CBX2, RO60,
DPYSL5, ACVR2B, CENPF, AKR7A2P1, HADH, SMIM2, MPHOSPH9, RGR, FZD3, CBX1, DQX1, SAMD11, HNRNPU, CHAT, PFKFB2, PCSK1, FAAHP1, RBP3, IAPP, PHOX2A, TUB, TBC1D24, CCT3, KRT18P26, ZNF707,
SMAD9, FAM163A, OTX2, SCG3, MCC, ELAVL4, TIA1, SKA2, GDAP1L1, MAP2, IGFBPL1, GPRIN1, ACY3, BOP1, KIAA1549, ABCC8, FAM184A, RCOR2, PTBP2, LHX3, KNTC1, AGO1, ZNF35, ADCYAP1, MTCL3,
SYT14, ETNK1, C14orf132, MARCHF11, GNB3, THSD7B, PLGRKT, FICD, MRPL42, MEIS1, OIP5, KDM1A, XPO5, MYEF2, ERCC6L2, HAND2, CADPS, XRCC2, TUBGCP3, KCNT2, NUP155, CHRNB2, ERO1B, AKT3, KCNB2

Gene list: Chromosome 2 trisomy 2p
